# absent sebaceous gland

Organism: Mus musculus
Source: Mouse Genome Informatics, Mammalian Phenotype annotations of single-gene genotypes

absence of the holocrine glands of the dermis that secrete sebum into the hair follicles

Genes whose perturbation gives this phenotype (4):
- Alo1: Alo1/Alo1<+> PMID:15854131; Alo1/Alo1 PMID:15854131
- Alo2: Alo2/Alo2 PMID:15854131; Alo2/Alo2<+> PMID:15854131
- Gsdma3 (gasdermin A3): Gsdma3<Mhdaclp1>/Gsdma3<+> PMID:22682752
- Trp63 (transformation related protein 63): Trp63<tm1Fmc>/Trp63<tm1Fmc> PMID:10227294; Trp63<tm1Sin>/Trp63<tm1Sin> PMID:22274697

Identifier: MP:0000648
Synonyms: absence of sebaceous glands
Parent terms: is a abnormal sebaceous gland morphology
